dilated cardiomyopathy 1P
Homo sapiens, Rat Genome Database disease ontology annotations

A dilated cardiomyopathy that has material basis in mutation in the PLN gene on chromosome 6q22.

Identifier: DOID:0110439
Synonyms: CMD1P
Parent terms: is a monogenic disease; is a dilated cardiomyopathy
Evidence codes: EXP inferred from experiment; IAGP association of genotype and phenotype

Genes annotated directly (1):
- PLN (phospholamban): EXP from CTD; IAGP from OMIM; IAGP from ClinVar PMID:25741868; 1 more
